Organism: Schizosaccharomyces pombe
Source: Gene Ontology annotations
Aspect: biological process
Evidence codes: ISO sequence orthology

Genes annotated directly (1):
- ade2 (adenylosuccinate synthetase Ade2): involved in, ISO

Further genes annotated to more specific terms (1):
ado1

GO term: adenosine biosynthetic process
The chemical reactions and pathways resulting in the formation of adenosine, adenine riboside, a ribonucleoside found widely distributed in cells of every type as the free nucleoside and in combination in nucleic acids and various nucleoside coenzymes.
Identifier: GO:0046086
Synonyms: adenosine anabolism; adenosine biosynthesis; adenosine formation; adenosine synthesis
Parent terms: is a adenosine metabolic process; is a purine ribonucleoside biosynthetic process
Child terms with annotated genes: adenosine salvage (1)
